Organism: Homo sapiens
Source: GTRD 20.06 (part 1 of 4)
Method: at least one ChIP-seq meta-cluster of the factor in the promoter, -1000 to +100 bp from the transcription start site

Bound genes (9878):
A2M-AS1, AAAS, AADAT, AAK1, AAMDC, AARD, AARS1, AARS2, AASDHPPT, AATBC, AATF, ABCA1, ABCA10, ABCA15P, ABCA17P, ABCA2, ABCA3, ABCA4, ABCA5, ABCA7, ABCB1, ABCB10, ABCB6, ABCB9, ABCC12,
ABCC2, ABCC3, ABCC4, ABCC5, ABCC5-AS1, ABCD1, ABCD2, ABCD3, ABCE1, ABCG1, ABCG4, ABHD12, ABHD14A, ABHD14A-ACY1, ABHD14B, ABHD17B, ABHD18, ABHD3, ABHD5, ABHD6, ABHD8, ABI1, ABI2, ABITRAM, ABL2,
ABLIM1, ABLIM3, ABR, ABT1, ABTB2, AC002456.1, AC002470.1, AC002551.1, AC003102.1, AC003991.1, AC004054.1, AC004069.1, AC004156.1, AC004231.3, AC004233.1, AC004233.2, AC004492.1, AC004584.3, AC004597.1, AC004771.3, AC004771.4, AC004803.1, AC004825.2, AC004837.2, AC004839.2,
AC004917.1, AC005013.1, AC005154.3, AC005224.1, AC005256.1, AC005288.1, AC005304.1, AC005324.5, AC005332.1, AC005332.4, AC005355.1, AC005519.1, AC005523.1, AC005540.1, AC005609.4, AC005618.1, AC005696.1, AC005740.4, AC005753.1, AC005786.2, AC005789.1, AC005920.1, AC005972.1, AC005972.3, AC006116.6,
AC006159.2, AC006435.3, AC006449.2, AC006449.6, AC006483.2, AC006504.7, AC006960.3, AC006974.1, AC007375.3, AC007601.2, AC007656.2, AC007686.3, AC007834.1, AC007922.1, AC007991.3, AC008060.4, AC008080.3, AC008147.1, AC008164.1, AC008280.3, AC008406.3, AC008438.2, AC008443.4, AC008507.2, AC008522.1,
AC008572.1, AC008622.2, AC008655.1, AC008667.3, AC008667.4, AC008686.1, AC008738.2, AC008875.1, AC008897.2, AC008957.3, AC008966.2, AC009093.2, AC009126.1, AC009127.1, AC009133.2, AC009229.1, AC009292.2, AC009320.1, AC009403.2, AC009509.2, AC009560.1, AC009720.1, AC009779.5, AC009806.1, AC009902.3,
AC009961.1, AC010198.1, AC010271.2, AC010319.3, AC010319.5, AC010335.1, AC010336.1, AC010487.3, AC010536.2, AC010542.2, AC010547.2, AC010654.1, AC010735.2, AC010737.1, AC010761.2, AC010761.5, AC010761.6, AC010768.2, AC010883.1, AC010894.3, AC010973.2, AC010980.1, AC010997.3, AC010997.5, AC011005.4,
AC011352.1, AC011374.1, AC011389.2, AC011410.1, AC011445.2, AC011455.1, AC011815.1, AC011990.1, AC012065.1, AC012307.1, AC012366.1, AC012368.1, AC012456.2, AC012507.3, AC012615.1, AC013394.1, AC013480.1, AC013549.3, AC013726.1, AC015712.1, AC015726.2, AC015795.1, AC015802.4, AC015813.1, AC015813.4,
AC015849.2, AC015967.1, AC016405.2, AC016722.3, AC016831.1, AC017104.3, AC018638.7, AC018653.1, AC018716.1, AC018761.2, AC018814.1, AC019211.1, AC020559.1, AC020661.4, AC020891.1, AC020978.5, AC021087.4, AC021422.1, AC021594.1, AC022098.2, AC022098.4, AC022182.1, AC022509.3, AC022509.4, AC022706.1,
AC022778.1, AC022784.3, AC022884.1, AC022929.2, AC023137.1, AC023300.1, AC023347.1, AC024267.6, AC025165.5, AC025278.1, AC025437.4, AC025576.2, AC026202.2, AC026316.2, AC026471.3, AC026471.4, AC026726.1, AC026780.2, AC026785.3, AC027031.2, AC027237.4, AC027307.1, AC027449.1, AC027796.1, AC048341.2,
AC048344.4, AC051619.6, AC051619.7, AC055716.3, AC062004.1, AC062015.1, AC064807.3, AC064836.3, AC067930.1, AC068025.1, AC068389.2, AC068418.1, AC068672.1, AC068724.1, AC068987.2, AC069213.1, AC073046.1, AC073263.2, AC073283.2, AC073288.2, AC073314.1, AC073389.1, AC073626.1, AC073657.1, AC074032.1,
AC074044.1, AC074212.1, AC074286.1, AC074344.2, AC078777.1, AC078828.1, AC078846.1, AC078852.2, AC078880.2, AC079305.1, AC079414.3, AC079610.1, AC080129.1, AC084398.2, AC084871.1, AC087190.2, AC087222.1, AC087239.1, AC087289.2, AC087392.5, AC087521.1, AC087521.3, AC087623.1, AC087627.1, AC087683.2,
AC090150.2, AC090409.1, AC090510.3, AC090617.1, AC090791.1, AC090826.2, AC091045.1, AC091062.1, AC091173.1, AC091212.1, AC091271.1, AC091564.2, AC091736.1, AC091946.1, AC092168.2, AC092171.4, AC092431.1, AC092590.1, AC092720.1, AC092807.3, AC093248.1, AC093424.1, AC093512.1, AC093523.1, AC093702.1,
AC093864.1, AC093904.1, AC096669.1, AC096711.2, AC096992.2, AC097358.2, AC097372.1, AC097381.3, AC097478.1, AC098828.2, AC098934.4, AC099508.1, AC099524.1, AC099541.1, AC099550.1, AC099687.1, AC100778.1, AC100793.2, AC100830.2, AC100835.1, AC100839.2, AC103563.2, AC103564.1, AC103591.3, AC103724.3,
AC103740.2, AC103925.1, AC103949.1, AC104123.1, AC104187.1, AC104389.2, AC104389.5, AC104461.1, AC104506.1, AC104564.4, AC104640.1, AC104777.1, AC105137.2, AC105219.2, AC106028.2, AC106037.3, AC106799.1, AC106874.1, AC107884.2, AC108097.1, AC108134.2, AC108134.3, AC108488.1, AC108868.2, AC110058.1,
AC110285.5, AC110285.6, AC110769.1, AC110769.2, AC112219.2, AC112495.1, AC114730.1, AC114803.1, AC114956.3, AC116036.2, AC116351.2, AC117500.3, AC118553.1, AC118658.1, AC118754.2, AC118755.1, AC118755.2, AC120498.9, AC121338.2, AC121761.2, AC121764.1, AC123595.2, AC124067.4, AC125494.1, AC125603.1,
AC125613.1, AC126118.1, AC126696.1, AC126773.6, AC127496.3, AC127522.1, AC127526.1, AC128709.3, AC129492.2, AC132872.3, AC133106.1, AC133550.3, AC133919.1, AC133919.2, AC134312.6, AC134772.1, AC135012.2, AC135050.4, AC137579.2, AC138207.4, AC138466.1, AC142472.1, AC144450.1, AC145285.2, AC233992.1,
AC233992.3, AC242426.2, AC242426.3, AC243585.2, AC243965.2, AC243967.3, AC244453.2, AC244517.11, AC245014.3, AC245140.2, AC245884.8, AC254629.1, AC254633.1, ACACA, ACAD8, ACADM, ACADVL, ACAP2, ACAT2, ACBD4, ACBD5, ACER2, ACHE, ACIN1, ACLY,
ACOT11, ACOT13, ACOT2, ACOT7, ACOT9, ACOX2, ACOX3, ACP1, ACP3, ACSF2, ACSF3, ACSL3, ACSL4, ACSL5, ACSM1, ACSS2, ACTB, ACTL6B, ACTL8, ACTMAP, ACTN2, ACTR1B, ACTR3, ACTR3C, ACTR6,
ACVR1, ACVR2A, ACY1, ACYP2, ADA, ADAM10, ADAM11, ADAM15, ADAM17, ADAM23, ADAMTS1, ADAMTS10, ADAMTS14, ADAMTS15, ADAMTS17, ADAMTS18, ADAMTS5, ADAMTS6, ADAMTS7, ADAMTS7P4, ADAMTSL4, ADAMTSL5, ADAP1, ADAP2, ADARB1,
ADCK5, ADCY6, ADCY6-DT, ADCY7, ADCY9, ADD2, ADD3, ADD3-AS1, ADGRB2, ADGRB3, ADGRG1, ADGRG4, ADGRG6, ADGRG7, ADGRL1-AS1, ADGRL2, ADGRL4, ADH5P3, ADH7, ADHFE1, ADIPOR1, ADIPOR2, ADISSP, ADM, ADNP,
ADORA1, ADORA2A, ADORA2B, ADPGK, ADPGK-AS1, ADPRHL1, ADPRS, ADRA1A, ADRA1B, ADRA1D, ADRA2A, ADRA2B, ADRB3, ADRM1, ADSL, ADSS1, ADSS2, ADTRP, AEBP2, AF111167.1, AF124730.1, AF129075.2, AFAP1, AFAP1L1, AFDN,
AFF1, AFF4, AFF4-DT, AFMID, AGA, AGA-DT, AGAP1, AGAP2-AS1, AGAP3, AGBL3, AGBL5, AGBL5-AS1, AGFG1, AGFG2, AGL, AGO1, AGO2, AGPAT2, AGPAT4, AGPS-DT, AGR2, AGRN, AGTPBP1, AHCY, AHCYL1,
AHCYL2, AHI1, AHRR, AHSA1, AHSA2P, AIFM1, AIPL1, AJ009632.2, AJUBA, AK1, AK3, AK5, AK9, AKAP1, AKAP10, AKAP13, AKAP19, AKAP2, AKAP6, AKAP7, AKAP8L, AKIRIN1, AKNAD1, AKR1B1, AKR1C2,
AKT2, AL008635.1, AL008718.2, AL009181.1, AL021393.1, AL021878.2, AL022313.2, AL022315.1, AL022328.1, AL022724.2, AL031123.2, AL031773.1, AL033381.1, AL033381.2, AL034376.2, AL034548.1, AL049597.2, AL049775.2, AL049775.3, AL049874.3, AL050327.1, AL080251.1, AL109976.1, AL117378.2, AL121578.3,
AL121672.1, AL121790.2, AL121890.5, AL121985.1, AL121987.1, AL121988.1, AL122125.1, AL132801.1, AL133346.1, AL133396.2, AL135960.1, AL136301.1, AL136361.1, AL136982.7, AL137856.1, AL138760.1, AL138885.2, AL138899.1, AL138995.1, AL139246.4, AL139384.2, AL139412.1, AL139807.1, AL157392.3, AL157888.1,
AL158151.3, AL158835.2, AL158847.1, AL160291.1, AL161640.1, AL161772.1, AL161891.1, AL161937.1, AL162171.1, AL162582.1, AL162591.2, AL162595.2, AL162713.1, AL163953.1, AL352984.1, AL353651.1, AL353708.3, AL353771.1, AL353803.4, AL355482.1, AL355803.1, AL355870.1, AL355994.3, AL356108.1, AL356310.1,
AL356441.1, AL356488.2, AL356859.1, AL357033.3, AL357127.1, AL357140.2, AL357314.1, AL357936.1, AL358473.1, AL358933.1, AL359182.1, AL359551.1, AL359636.1, AL359710.1, AL359764.1, AL359915.1, AL360182.2, AL365295.1, AL365436.2, AL390066.1, AL390195.1, AL391645.1, AL391834.1, AL391987.1, AL392046.1,
AL392089.1, AL442128.2, AL445190.1, AL445490.1, AL450267.1, AL450344.3, AL451042.1, AL451085.1, AL499627.1, AL512274.1, AL512288.1, AL512598.1, AL512652.1, AL513211.1, AL513314.1, AL583722.2, AL589843.1, AL590787.1, AL590867.1, AL591222.1, AL591845.1, AL592071.1, AL592164.1, AL592166.1, AL592494.2,
AL627171.1, AL627309.3, AL645608.8, AL645924.1, AL662844.4, AL669970.2, AL683887.1, AL691403.2, AL691482.3, AL731577.2, AL807740.1, ALAD, ALCAM, ALDH1A2, ALDH1L1, ALDH3A1, ALDH3B1, ALDH3B2, ALDH6A1, ALDH7A1, ALDOA, ALG1, ALG10, ALG10B, ALG13,
ALG1L9P, ALG3, ALG5, ALG8, ALG9, ALK, ALKBH2, ALKBH5, ALOX12B, ALOXE3, ALPK1, ALPK2, ALPL, ALX1, ALYREF, AMACR, AMBRA1, AMER1, AMFR, AMIGO2, AMMECR1L, AMN1, AMN1-AS1, AMOTL1, AMOTL2,
AMPD2, AMPD3, AMPH, AMZ2, ANAPC10, ANAPC11, ANAPC15, ANAPC16, ANAPC2, ANAPC7, ANGEL2, ANGPT1, ANGPTL2, ANGPTL4, ANK1, ANK3, ANKAR, ANKH, ANKMY2, ANKRD10, ANKRD11, ANKRD12, ANKRD13B, ANKRD13D, ANKRD17,
ANKRD18B, ANKRD2, ANKRD20A11P, ANKRD20A3P, ANKRD20A5P, ANKRD23, ANKRD24, ANKRD28, ANKRD31, ANKRD33B, ANKRD39, ANKRD40, ANKRD42, ANKRD42-DT, ANKRD44, ANKRD46, ANKRD50, ANKRD52, ANKRD53, ANKRD6, ANKRD62, ANKS1B, ANKS6, ANO1, ANO10,
ANO3, ANO6, ANO8, ANP32A, ANP32B, ANP32E, ANPEP, ANTXR1, ANTXR2, ANXA1, ANXA11, ANXA2, ANXA2R, ANXA2R-AS1, ANXA3, ANXA4, ANXA5, ANXA7, AOAH, AOPEP, AOX1, AP000347.2, AP000355.1, AP000424.2, AP000432.1,
AP000640.1, AP000757.2, AP000769.2, AP000864.1, AP000879.2, AP000936.1, AP000944.1, AP001062.2, AP001107.3, AP001107.5, AP001160.3, AP001267.4, AP001372.1, AP001412.1, AP001432.1, AP001437.1, AP001596.1, AP001619.1, AP001922.6, AP001972.4, AP002358.1, AP002478.2, AP003031.1, AP003059.2, AP003064.1,
AP003064.2, AP003071.1, AP003119.3, AP003123.1, AP003174.1, AP003392.4, AP003396.3, AP003419.3, AP004609.1, AP004609.3, AP005131.7, AP005432.2, AP006287.2, AP1G2, AP1S3, AP2A1, AP2A2, AP2S1, AP3B2, AP3M1, AP3M2, AP3S1, AP3S2, AP4B1, AP4E1,
AP4M1, AP5B1, AP5S1, APAF1, APBA1, APBA2, APBA3, APBB2, APC2, APEX2, APH1B, API5, APIP, APLP2, APMAP, APOBEC3B, APOBEC3C, APOBEC3D, APOE, APOL2, APOLD1, APOLTP, APOO, APP, APP-DT,
APPBP2, APPL2, APRT, AQP3, AQP5, AQP5-AS1, AQP6, AQP7, AQR, ARAF, ARAP1, ARB2A, ARF5, ARF6, ARFGAP2, ARFGEF1, ARFIP1, ARFRP1, ARG2, ARHGAP10, ARHGAP12, ARHGAP15, ARHGAP17, ARHGAP20, ARHGAP21,
ARHGAP22, ARHGAP24, ARHGAP25, ARHGAP26, ARHGAP27, ARHGAP28, ARHGAP29-AS1, ARHGAP31-AS1, ARHGAP32, ARHGAP4, ARHGAP40, ARHGAP42-AS1, ARHGAP45, ARHGDIA, ARHGDIB, ARHGEF1, ARHGEF12, ARHGEF16, ARHGEF17, ARHGEF2, ARHGEF26-AS1, ARHGEF28, ARHGEF3, ARHGEF37, ARHGEF38,
ARHGEF39, ARHGEF4, ARHGEF4-AS1, ARHGEF7, ARID1A, ARID1B, ARID2, ARID3A, ARID3B, ARID4B, ARIH1, ARIH2, ARK2N, ARL13B, ARL14EPL, ARL2, ARL2-SNX15, ARL2BP, ARL4A, ARL5A, ARL6IP1, ARL6IP4, ARL8B, ARMC12, ARMC3,
ARMC5, ARMC6, ARMC7, ARMCX5, ARMH3, ARPC3, ARPC5, ARPC5L, ARPIN, ARPIN-AP3S2, ARPP19, ARRB2, ARRDC1, ARRDC2, ARRDC3, ARRDC4, ARSA, ARSB, ARSG, ARSJ, ARSK, ARTN, ARV1, ASAH1, ASAP1,
ASAP2, ASB15-AS1, ASB16-AS1, ASB5, ASB6, ASCC1, ASCC2, ASCC3, ASF1A, ASF1B, ASGR1, ASIC1, ASNSD1, ASPA, ASS1, ASTILCS, ASTL, ASXL1, ATAD1, ATAD2, ATAD2B, ATCAY, ATF2, ATF3, ATF6B,
ATF7-NPFF, ATF7IP, ATF7IP2, ATG10, ATG101, ATG12, ATG16L1, ATG2A, ATG4B, ATG4D, ATG5, ATG9B, ATIC, ATL1, ATL2, ATL3, ATM, ATMIN, ATN1, ATOH1, ATOH8, ATOSA, ATOSB, ATP10B, ATP11C,
ATP13A2, ATP1A1, ATP1B1, ATP1B3, ATP2A2, ATP2A3, ATP2B1, ATP2B4, ATP2C1, ATP5F1E, ATP5MC2, ATP5ME, ATP5MJ, ATP5PDP1, ATP6AP1-DT, ATP6V0A1, ATP6V0CP3, ATP6V0D1, ATP6V0D1-DT, ATP6V0D2, ATP6V0E1P4, ATP6V1B1-AS1, ATP6V1B2, ATP6V1C1, ATP6V1E2,
ATP6V1FP2, ATP6V1G1, ATP6V1G2, ATP6V1G2-DDX39B, ATP7A, ATP8B1-AS1, ATP8B2, ATP8B3, ATP8B4, ATRNL1, ATRX, ATXN1, ATXN10, ATXN2, ATXN3, ATXN7L1, ATXN7L2, ATXN7L3, ATXN7L3-AS1, ATXN7L3B, AUH, AUNIP, AURKAIP1, AUTS2, AVL9,
AXIN1, AXIN2, AXL, AZGP1P1, AZGP1P2, AZI2, AZIN1, B2M, B3GALNT2, B3GALT4, B3GLCT, B3GNT2, B3GNT5, B3GNT7, B4GALNT1, B4GALNT3, B4GALT4, B4GALT7, B4GAT1, B4GAT1-DT, B9D1, BAALC, BABAM2, BACC1, BACE1,
BACE2, BACH2, BAG3, BAHD1, BAIAP2, BAIAP2-DT, BAIAP2L1, BAK1, BAMBI, BANF1, BANP, BARHL1, BASP1, BASP1-AS1, BATF, BATF2, BATF3, BAX, BAZ1B, BAZ2A, BAZ2B, BAZ2B-AS1, BBIP1, BBOX1, BBS12,
BBS4, BCAM, BCAP29, BCAP31, BCAR1, BCAR3, BCAS3, BCAS4, BCAT2, BCKDK, BCL11B, BCL2, BCL2L1, BCL2L11, BCL2L13, BCL2L14, BCL3, BCL6B, BCL7C, BCL9, BCL9L, BCO2, BCOR, BCR, BCRP2,
BCRP8, BCYRN1, BDH1, BDH2, BDKRB2, BDNF, BDNF-AS, BECN1, BEGAIN, BEND3, BEND6, BFSP1, BHLHE40, BHLHE40-AS1, BICD1, BICD1-AS1, BICD2, BICDL1, BICRA, BICRA-AS2, BICRAL, BIK, BIN1, BIRC2, BIRC3,
BIRC6, BIVM, BLM, BLOC1S5, BLOC1S5-TXNDC5, BLTP1, BLTP3A, BLVRA, BMAL1, BMF, BMI1, BMP1, BMP2, BMP6, BMP7, BMPR1B, BMPR2, BMS1P1, BMS1P4, BMS1P4-AGAP5, BNC2, BNC2-AS1, BNIP1, BNIP3, BNIP3L,
BOLA1, BOLA3, BOLA3-DT, BORCS5, BORCS8, BPHL, BPNT1, BPNT2, BPTF, BRAF, BRAP, BRAT1, BRCA1, BRD10, BRD2, BRD3OS, BRD4, BRD7, BRD9P1, BRI3, BRINP2, BRME1, BRPF3, BRSK1, BRSK2,
BRWD1, BRWD3, BSCL2, BSDC1, BSG, BST1, BTBD1, BTBD18, BTBD3, BTC, BTF3L4, BTG1, BTK, BTN2A3P, BTNL12P, BUB1, BUB1B, BUD31, BX284668.6, BX322234.2, BX323046.1, BYSL, BZW1, BZW1-AS1, BZW2,
C10orf88, C10orf90, C11orf68, C11orf86, C12orf42, C12orf57, C12orf75, C12orf76, C13orf46, C15orf40, C15orf62, C16orf95-DT, C17orf113, C18orf54, C19orf12, C19orf25, C19orf33, C19orf38, C19orf44, C19orf53, C19orf73, C1GALT1, C1orf105, C1orf159, C1orf210,
C1orf220, C1orf226, C1orf52, C1orf56, C1QBP, C1QL3, C1QL4, C1QTNF1, C1QTNF1-AS1, C1QTNF6, C1QTNF8, C1R, C1RL, C1S, C2, C20orf141, C20orf203, C2CD2L, C2CD3, C2CD4B, C2CD5, C2orf92, C3orf36, C3orf49, C4BPB,
C4orf36, C4orf46, C4orf54, C5, C5AR1, C5orf47, C6orf47, C8G, C8orf82, C9, C9orf43, C9orf72, C9orf85, CA1, CA11, CA13, CA2, CA8, CAB39, CABCOCO1, CABIN1, CABLES1, CABP1, CACHD1, CACNA1A,
CACNA1D, CACNA1G, CACNA1H, CACNA1I, CACNA2D4, CACNB1, CACNB2, CACNB3, CACNB4, CACNG2, CACNG6, CACNG7, CACYBP, CADM1, CADPS2, CAGE1, CALB1, CALB2, CALCA, CALCB, CALCP, CALD1, CALHM5, CALM1, CALM2,
CALR, CALR3, CAMK1D, CAMK2D, CAMK2N2, CAMKK1, CAMLG, CAMSAP2, CAMTA2, CANT1, CANX, CAP1, CAPN1, CAPN1-AS1, CAPN12, CAPN14, CAPN2, CAPN5, CAPRIN1, CAPRIN2, CAPS2, CAPZA2, CARD19, CARF, CARM1,
CARMIL1, CARMIL2, CARS2, CASC11, CASC18, CASC2, CASC3, CASD1, CASKIN2, CASP1, CASP10, CASP3, CASP4, CASP6, CASP7, CASP8, CASP9, CAST, CASTOR1, CASTOR3P, CASZ1, CAT, CATIP, CATSPER4, CATSPERD,
CATSPERG, CATSPERT, CAV1, CAV2-DT, CAVIN2, CBFA2T3, CBL, CBLB, CBLL1, CBLN2, CBLN3, CBX2, CBX3, CBX3P2, CBX4, CBX5, CBX6, CBX7, CBX8, CC2D2A, CC2D2B, CCAR1, CCBE1, CCDC106, CCDC107,
CCDC110, CCDC117, CCDC12, CCDC124, CCDC127, CCDC13, CCDC137, CCDC142, CCDC144A, CCDC144CP, CCDC144NL, CCDC146, CCDC148, CCDC149, CCDC150, CCDC159, CCDC160, CCDC163, CCDC171, CCDC175, CCDC177, CCDC18, CCDC192, CCDC194, CCDC196,
CCDC24, CCDC28B, CCDC3, CCDC30, CCDC33, CCDC34, CCDC42, CCDC43, CCDC47, CCDC57, CCDC59, CCDC6, CCDC61, CCDC63, CCDC66, CCDC7, CCDC71L, CCDC81, CCDC83, CCDC85A, CCDC85C, CCDC86P2, CCDC88B, CCDC88C, CCDC88C-DT,
CCDC9, CCDC91, CCDC92B, CCDC97, CCDC9B, CCL16, CCL26, CCL27, CCL3-AS1, CCM2, CCN1, CCN2, CCN4, CCN5, CCNB3, CCND1, CCND3, CCNDBP1, CCNE2, CCNG2, CCNH, CCNJL, CCNL1, CCNO, CCNO-DT,
CCNT1, CCNYL7, CCPG1, CCR1, CCR3, CCR5, CCS, CCSER2, CCT6B, CCZ1, CD109, CD109-AS1, CD164, CD19, CD22, CD24, CD274, CD276, CD2BP2, CD300LG, CD3E, CD44, CD47, CD53, CD55,
CD59, CD63, CD63-AS1, CD70, CD72, CD80, CD82, CD8A, CD99, CD99P1, CDAN1, CDC14A, CDC14B, CDC20, CDC25B, CDC25C, CDC27, CDC37, CDC37L1, CDC37L1-DT, CDC40, CDC42BPA, CDC42BPG, CDC42EP4, CDC42SE1,
CDC42SE2, CDC6, CDC73, CDCA4, CDCA7L, CDCP2, CDH1, CDH10, CDH12, CDH13-AS2, CDH15, CDH23, CDH24, CDH26, CDH3, CDH4, CDH5, CDH7, CDHR1, CDHR2, CDHR3, CDIPT, CDIPTOSP, CDK12, CDK13,
CDK14, CDK17, CDK18, CDK19, CDK20, CDK2AP1, CDK3, CDK4, CDK5, CDK5RAP2, CDK5RAP3, CDK6, CDK7, CDK9, CDKL1, CDKL4, CDKL5, CDKN1A, CDKN1C, CDKN2A, CDKN2AIP, CDKN2B, CDKN2B-AS1, CDKN2C, CDON,
CDPF1, CDRT15P3, CDS2, CDV3, CDYL, CDYL-AS1, CEACAM1, CEACAM16-AS1, CEACAM19, CEACAM7, CEBPA, CEBPA-DT, CEBPB, CEBPD, CECR2, CELA3B, CELF1, CELF5, CELSR3, CEMIP, CEMIP2, CENPB, CENPE, CENPL, CENPM,
CENPO, CENPS, CENPS-CORT, CENPT, CENPU, CENPV, CEP104, CEP112, CEP120, CEP128, CEP135, CEP170, CEP250, CEP41, CEP57L1, CEP68, CEP70, CEP72, CEP85, CEP85L, CEPT1, CERCAM, CES2, CES3, CES5A,
CFAP126, CFAP157, CFAP184, CFAP20, CFAP206, CFAP20DC-AS1, CFAP210, CFAP251, CFAP276, CFAP298, CFAP298-TCP10L, CFAP410, CFAP46, CFAP54, CFAP61, CFAP65, CFAP68, CFAP74, CFAP97, CFB, CFDP1, CFL1P1, CFLAR, CFLAR-AS1, CGGBP1,
CGN, CGRRF1, CHAC1, CHAMP1, CHAT, CHCHD10, CHCHD4, CHCHD6, CHCT1, CHD1, CHD1L, CHD2, CHD3, CHD8, CHD9, CHEK2, CHFR, CHIC2, CHILL1, CHIT1, CHKA, CHKB, CHKB-CPT1B, CHLSN, CHML,
CHMP4A, CHMP6, CHMP7, CHN1, CHP1, CHPF, CHPT1, CHRM1-AS1, CHRNA1, CHRNA7, CHRNE, CHST11, CHST12, CHST13, CHST15, CHST3, CHST7, CHSY1, CHTF18, CHTOP, CIAO2B, CIAO3, CIB2, CIB4, CIC,
CIDEB, CIDECP1, CILK1, CILP, CIMIP5, CIMIP6, CIRBP, CISD3, CISTR, CIT, CITED1, CITED2, CITED4, CIZ1, CKAP2L, CKAP5, CKB, CKLF-CMTM1, CLASP1, CLCF1, CLCN2, CLCN3, CLDN1, CLDN10, CLDN11,
CLDN12, CLDN14-AS1, CLDN16, CLDN34, CLDN4, CLDN5, CLDN6, CLDND1, CLDND1-AS1, CLEC12B, CLEC14A, CLEC16A, CLEC2D, CLIC4, CLIP1, CLIP2, CLIP4, CLK2, CLK3, CLK4, CLMB, CLMN, CLN3, CLN6, CLN8,
CLNS1A, CLPB, CLPTM1, CLPTM1L, CLSTN3, CLTA, CLTB, CLTC, CLU, CLUH, CLUL1, CLVS1, CMAHP, CMIP, CMKLR1, CMPK1P2, CMPK2, CMTM3, CMTM7, CMTR1, CNBD2, CNBP, CNEP1R1, CNGA3, CNIH2,
CNIH3, CNN3, CNNM2, CNNM4, CNOT10, CNOT12, CNOT2, CNOT4, CNPY1, CNPY2, CNPY4, CNTD1, CNTN2, CNTN3, CNTNAP2, CNTROB, COA1, COA3, COBLL1, COG1, COG2, COG3, COG4, COIL, COL12A1,
COL13A1, COL14A1, COL16A1, COL17A1, COL1A1, COL20A1, COL22A1, COL23A1, COL25A1, COL27A1, COL4A1, COL4A2, COL4A5, COL4A6, COL5A2, COL6A1, COL6A2, COL8A2, COL9A2, COL9A3, COLCA1, COLEC11, COLGALT1, COMMD1, COMMD2,
COMMD3, COMMD6, COMMD7, COMMD8, COMT, COMTD1, COP1, COPS2, COPS4, COPS5, COPS7A, COPS7B, COPS8, COPS8-DT, COPZ1, COPZ2, COQ10A, COQ2, COQ8A, COQ8B, CORO1A, CORO1C, CORO2A, CORO2B, CORO6,
CORO7, CORO7-PAM16, COTL1, COX10, COX14, COX15, COX6A1, COX6B1P7, COX6CP7, COX7A2L, COX7B, COXFA4, COXFA4L3, CP, CPA3, CPA4, CPAMD8, CPD, CPEB1, CPEB1-AS1, CPEB2, CPEB2-DT, CPEB3, CPEB4, CPED1,
CPLANE2, CPM, CPNE4, CPNE7, CPNE8, CPQ, CPS1, CPSF1, CPSF6, CPT1B, CPT1C, CPVL, CRABP2, CRACD, CRACR2A, CRADD, CRB1, CRBN, CREB1, CREB3L1, CREB3L2, CREB3L2-AS1, CREB5, CREBBP, CREBRF,
CREBZF, CREG2, CRELD1, CREM, CRHR1, CRIM1, CRIM1-DT, CRIP1, CRIPT, CRK, CRKL, CRLF1, CRLF2, CRLF3, CROCC, CROCCP3, CRTAM, CRTAP, CRTC1, CRTC3, CRTC3-AS1, CRYAB, CRYBA1, CRYBG1, CRYGEP,
CRYGS, CRYL1, CRYZ, CRYZL1, CRYZL2P, CRYZL2P-SEC16B, CS, CSAD, CSDE1, CSF1R, CSF3R, CSGALNACT1, CSHL1, CSK, CSMD1, CSMD3, CSNK1A1, CSNK1D, CSNK1E, CSNK1G1, CSNK1G2, CSNK1G3, CSNK2B, CSPG4, CSPP1,
CSRNP1, CSRNP2, CSRP1, CSRP1-AS1, CST9, CST9LP2, CSTA, CSTBP1, CSTPP1, CT45A10, CT62, CT75, CTBP1-DT, CTBP2, CTBS, CTC1, CTDNEP1, CTDSP2, CTDSPL, CTDSPL2, CTH, CTNNA1, CTNNA3, CTNNAL1, CTNNB1,
CTNNBIP1, CTNND1, CTPS1, CTPS2, CTSA, CTSB, CTSD, CTSS, CTSV, CTTNBP2, CTXN2, CUEDC1, CUEDC2, CUL4A, CUL5, CUL9, CUX1, CWC15, CWC25, CXADR, CXCL12, CXCL2, CXCL3, CXCL5, CXCL8,
CXCR1, CXCR4, CXorf66, CXXC5, CYB561, CYB561D1, CYB5B, CYB5D1, CYB5D2, CYB5R3, CYB5R4, CYBRD1, CYC1, CYLD, CYLD-AS1, CYP1A1, CYP1B1, CYP1B1-AS1, CYP26B1, CYP27B1, CYP2AB1P, CYP2E1, CYP2R1, CYP39A1, CYP4A11,
CYP4F12, CYP4F3, CYP51A1-AS1, CYREN, CYRIB, CYTH1, CYTH3, DAAM1, DAAM2, DAB1, DAB2, DAB2IP, DAG1, DAGLA, DAGLB, DALRD3, DAND5, DANT2, DAP3, DAPK1, DAPK2, DAPK3, DAPP1, DAW1, DAZAP2,
DBF4, DBIL5P, DBN1, DBNDD1, DBP, DCAF11, DCAF12, DCAF17, DCAF6, DCAF8, DCBLD2, DCLRE1B, DCN, DCPH1, DCST2, DCTN1, DCTPP1, DCUN1D2, DCUN1D3, DCXR, DCXR-DT, DDAH2, DDB1, DDB2, DDC-AS1,
DDIT4, DDR1, DDX10, DDX11, DDX11-AS1, DDX11L10, DDX11L2, DDX11L5, DDX18, DDX23, DDX39B, DDX39B-AS1, DDX3P2, DDX42, DDX46, DDX47, DDX5, DDX51, DDX54, DDX55, DDX59, DDX59-AS1, DDX6, DDX60L, DECR1,
DECR2, DEDD, DEF6, DEF8, DEFB1, DEFB121, DEFB123, DEGS1, DEK, DENND10, DENND1B, DENND1C, DENND2B, DENND3, DENND4A, DENND4B, DENND4C, DENND5A, DENND5B, DENND5B-AS1, DENND6B, DENR, DEPDC1, DEPDC1-AS1, DERA,
DERL1, DESI2, DET1, DEXI, DFFB, DGAT1, DGAT2, DGAT2-DT, DGCR8, DGKA, DGKD, DGKG, DGKH, DGKQ, DGKZ, DGLUCY, DHCR7, DHPS, DHRS11, DHRS13, DHRS3, DHRS4-AS1, DHRS7, DHRS9, DHTKD1,
DHX16, DHX29, DHX30, DHX33, DHX34, DHX8, DIAPH1, DIAPH1-AS1, DIAPH2, DIDO1, DIO2, DIO3, DIO3OS, DIP2B, DIP2C, DIPK2A, DIPK2B, DIRAS3, DIRC3, DIS3L2, DISC1, DISP1, DISP3, DIXDC1, DKK1,
DKKL1, DLC1, DLEU1-AS1, DLEU2, DLG1, DLG2, DLG3, DLG5, DLGAP1-AS6, DLGAP4, DLL3, DLX1, DLX3, DLX4, DMAC2, DMAC2L, DMAP1, DMD, DMKN, DMPK, DMTN, DMXL1, DNAAF1, DNAAF10, DNAAF3,
DNAAF9, DNAH10, DNAH11, DNAH2, DNAH5, DNAH7, DNAI4, DNAI7, DNAJB1, DNAJB12, DNAJB13, DNAJB2, DNAJB4, DNAJB5, DNAJB9, DNAJC10, DNAJC11, DNAJC12, DNAJC14, DNAJC16, DNAJC17, DNAJC2, DNAJC25, DNAJC25-GNG10, DNAJC5,
DNAJC5B, DNAJC6, DNAJC8, DNASE1, DNASE1L2, DNASE2, DNER, DNLZ, DNM1, DNM2, DNMBP, DNMT3A, DNMT3B, DNPH1, DNTTIP2, DOC2A, DOC2B, DOCK10, DOCK2, DOCK4, DOCK5, DOCK6, DOCK8, DOCK9, DOP1A,
DOT1L, DPAGT1, DPCD, DPF3, DPH5, DPH7, DPP3, DPP8, DPP9, DPPA4, DPY19L1, DPY19L3, DPY19L3-DT, DPYD-AS1, DPYSL2, DPYSL3, DR1, DRAM2, DRAP1, DRC12, DRC3, DRC4, DRC8, DRC9, DRD1,
DRD3, DRG2, DROSHA, DSCAML1, DSEL-AS1, DSN1, DSP, DSP-AS1, DST, DSTN, DSTYK, DTD1, DTL, DTNA, DTNB, DTWD1, DTWD2, DTX1, DTX4, DUS1L, DUS2, DUSP1, DUSP10, DUSP11, DUSP13B,
DUSP14, DUSP16, DUSP18, DUSP22, DUSP23, DUSP3, DUSP4, DUSP5, DUSP6, DUSP7, DUSP8, DUT, DVL1, DVL3, DXO, DYNC1I2, DYNC1LI2, DYNC1LI2-DT, DYNC2H1, DYNC2I2, DYNLL1, DYNLT2B, DYNLT3, DYNLT4, DYRK1A,
DYRK2, DYRK4, DYSF, DZANK1, DZIP1L, E2F2, E2F3, E2F8, EARS2, ECD, ECE2, ECHDC2, ECI1, ECI2, ECI2-DT, ECSCR, ECSIT, ECT2, EDAR, EDC4, EDEM1, EDEM2, EDN1, EDN2, EDNRB,
EDRF1, EDRF1-DT, EEA1, EEF1A1, EEF1A1P45, EEF1AKMT2, EEF1AKMT3, EEF1GP3, EEF2, EEF2K, EEFSEC, EEIG1, EEIG2, EEPD1, EFCAB11, EFCAB14, EFHC1, EFHD1, EFNA1, EFNA2, EFNA3, EFNA4, EFNA4-EFNA3, EFNA5, EFNB1,
EFNB2, EFR3B, EFTUD2, EGFL8, EGFR, EGLN2, EGLN3, EGR2, EHBP1, EHBP1L1, EHD1, EHD2, EHD3, EHD4, EHMT2, EI24, EID2, EID2B, EIF1, EIF1AD, EIF1B, EIF1P4, EIF2AK1, EIF2AK3, EIF2AK3-DT,
EIF2AK4, EIF2B1, EIF2B4, EIF2B5, EIF2D, EIF2S3, EIF3A, EIF3F, EIF3G, EIF3H, EIF4A2, EIF4E2, EIF4E3, EIF4ENIF1, EIF4G2, EIF4G3, EIF4H, EIF5B, EIPR1, ELAC2, ELAPOR1, ELAPOR2, ELAVL1, ELAVL4, ELF2,
ELF3, ELFN1, ELK3, ELK4, ELL, ELL2P2, ELL3, ELMO1, ELMO2, ELMO3, ELN, ELOA-AS1, ELOA2, ELOC, ELOCP18, ELOVL1, ELOVL2, ELOVL2-AS1, ELOVL7, ELP1, ELP5, ELP6, EMC1, EMC9, EML1,
EML2, EML3, EML5, EML6, EMP1, EMP2, EMSY, EMSY-DT, EN2, EN2-DT, ENAH, ENC1, ENDOG, ENDOV, ENGASE, ENKD1, ENO1, ENO3, ENOSF1, ENOX1, ENPP3, ENSG00000004866, ENSG00000064489, ENSG00000100101, ENSG00000105793,
ENSG00000105889, ENSG00000111850, ENSG00000116957, ENSG00000120341, ENSG00000120709, ENSG00000124224, ENSG00000124593, ENSG00000126861, ENSG00000139323, ENSG00000141979, ENSG00000142539, ENSG00000144455, ENSG00000144785, ENSG00000145391, ENSG00000145979, ENSG00000149557, ENSG00000150526, ENSG00000151067, ENSG00000151611, ENSG00000154874, ENSG00000156273, ENSG00000158169, ENSG00000158747, ENSG00000159216, ENSG00000159247,
ENSG00000162840, ENSG00000163156, ENSG00000163602, ENSG00000164053, ENSG00000166104, ENSG00000167774, ENSG00000169084, ENSG00000169093, ENSG00000172014, ENSG00000173366, ENSG00000175170, ENSG00000176933, ENSG00000177337, ENSG00000177418, ENSG00000177738, ENSG00000177855, ENSG00000178636, ENSG00000178734, ENSG00000179038, ENSG00000179082, ENSG00000180071, ENSG00000181222, ENSG00000181741, ENSG00000182621, ENSG00000183148

Factor: STAG2 (STAG2 cohesin complex component)
